Organism: Mus musculus
Source: miEAA, miRTarBase mature

microRNAs (2):
mmu-miR-362-5p, mmu-miR-425-5p

microRNA set: 3110035E14Rik
